Organism: Homo sapiens
Source: Gene Ontology annotations
Aspect: biological process
Evidence codes: IDA direct assay; IEA electronic annotation

Genes annotated directly (4):
- MAPK3 (mitogen-activated protein kinase 3): involved in, IDA PMID:18794356; IDA PMID:21968647; IEA
- MAPK1 (mitogen-activated protein kinase 1): involved in, IDA PMID:18794356; IEA
- ASCL1 (achaete-scute family bHLH transcription factor 1): involved in, IEA
- TPR (translocated promoter region, nuclear basket protein): involved in, IDA PMID:18794356

Further genes annotated to more specific terms (45):
BLOC1S6, SOX9, PTPN11, PLCG1, MCM7, ZFP36, FOXC1, DUSP3, DUSP22, AKT1, ZFP36L1, CRIPTO, CFL1, BECN1, VIL1, PDPK1, ZPR1, GAREM1, EEF1A1, COL1A1, GSTP1, SNX6, GIT1, MARS1, CAD,
PDE8A, ERRFI1, DAB2IP, CFLAR, ERBB2, BAIAP2, EGFR, IQGAP1, BAG4, FOS, PPP1R9B, MED1, INPP5K, ZFP36L2, SNAI2, PTPN12, SYAP1, DAB2, KNSTRN, STAT5B

GO term: response to epidermal growth factor
Any process that results in a change in state or activity of a cell or an organism (in terms of movement, secretion, enzyme production, gene expression, etc.) as a result of an epidermal growth factor stimulus.
Identifier: GO:0070849
Synonyms: response to EGF stimulus; response to epidermal growth factor stimulus
Parent terms: is a response to growth factor
Child terms with annotated genes: cellular response to epidermal growth factor stimulus (45)
